# congenital disorder of glycosylation type IIi

Organism: Xenopus laevis
Source: Alliance of Genome Resources disease annotations
Evidence codes: IEA electronic annotation

A congenital disorder of glycosylation type II that has material basis in a mutation of the COG5 gene on chromosome 7q22.3.

Associated genes (1):
- cog5.L (component of oligomeric golgi complex 5 L homeolog): implicated via orthology, IEA based on COG5 (Hsa)

Identifier: DOID:0070261
Synonyms: carbohydrate deficient glycoprotein syndrome type IIi; CDG2I; CDG IIi; CDGIIi; CDG syndrome type IIi; COG5-CDG
Parent terms: is a congenital disorder of glycosylation type II; is a autosomal recessive disease
